Organism: Homo sapiens
Source: Enrichr library Rummagene signatures
Set type: gene sets mined from supplementary tables of open-access papers
Resource: https://rummagene.com/

Labelled up (384):
A2M, ABCA1, ACSL5, ACTG1, ACTN1, ADAMTS16, AGPAT4, ALG2, ALKBH5, AMT, AMZ2, ANAPC16, ANKRD6, APBB1, ARHGAP5, ARHGDIA, ARIH1, ARIH2, ARRB1, ASCC1, ATAD1, ATF2, ATG7, ATP13A3, ATPAF2,
BCL2L1, BCL7C, BLOC1S2, BOLA3, BTG1, BUD23, CA2, CACNA1G, CATSPERB, CBFA2T3, CBR3, CCDC18, CCDC28B, CCL18, CCL3, CCL3L1, CCL3L3, CCND2, CCNQ, CCSAP, CD44, CEBPZ, CHD2, CHKA, CHMP3,
CKAP4, CLDN14, CLK3, CLN8, CNKSR1, CNTF, COA6, CROT, CSTF3, CWC22, CYP11A1, DCPS, DENND3, DHRS13, DHX35, DIP2A, DLG3, DLGAP1, DMAC2L, DMTF1, DNAH2, DNAH9, DNAJC19, DNAJC3, DPH5,
DPP3, DR1, EDIL3, EDRF1, EFHD2, EHBP1, EIF2AK3, ELOA, ENY2, EOLA1, EOLA2, ERBIN, ERCC6L2, EXOC2, EXOSC10, FAM111A, FAR2, FARP1, FBXL13, FBXO46, FCRL3, FCRL5, FIS1, FMC1, FMC1-LUC7L2,
FOXJ1, FRG1, G0S2, GABPB1, GALNT2, GASK1B, GHRL, GLRX5, GLYCTK, GMEB2, GNAS, GNB5, GNG5, GNG5B, H3C13, H3C14, H3C15, HAND2, HAPSTR1, HEATR1, HERPUD1, HEXIM2, HIKESHI, HOXA2, HOXD3,
HS3ST3B1, HSF2BP, IFITM2, IFITM3, IFNG, IFT27, INPP5B, IQCC, IQSEC3, IRAG1, IRF2BP2, ITGA6, ITGB3BP, KANSL1, KCNB2, KCNJ15, KCNK15, KDM8, KHDRBS2, KIAA1217, KLHL38, KLK1, KLRD1, KMT2E, KREMEN1,
LCMT1, LENG8, LGALS8, LIMD2, LRRC75A, LRRC8C, LUC7L2, LYRM2, LYVE1, MAN2A2, MAPKAPK5, MAT2A, MBP, METTL23, MFSD11, MICAL2, MICOS10, MICOS10-NBL1, MLLT6, MMP19, MMP25, MTERF4, MUC20, MYCBP, MYO15A,
MYO5C, NAV2, NBL1, NDUFA2, NDUFB2, NFE2L2, NFKB1, NICN1, NIPBL, NKAPD1, NOTCH1, NPPA, NR1H2, NUDT16, OGFOD3, OR2A1, OR2A42, OTUD6B, P4HTM, PAPLN, PATL1, PAX8, PAXIP1, PCBP1, PCDH15,
PCED1B, PCMTD1, PDE4DIP, PDE5A, PDK1, PDPK1, PDPK2P, PEDS1, PEDS1-UBE2V1, PELI3, PGAP6, PHLDA1, PITPNB, PLCXD2, PLEKHM1, PNPO, POLD1, POMT1, POPDC3, POU2F2, PPFIA1, PPP2R2D, PPP4R1, PRKAG2, PRKRA,
PRPF40B, PRSS21, PSMB8, PSMF1, PSMG4, PSPC1, PVRIG, QKI, RAB1B, RAB1C, RAB30, RABL2A, RABL2B, RALY, RASGRF2, RB1, RBBP6, RBM26, RBM39, RCC1L, RHBDD1, RIMS4, RITA1, RNF103-CHMP3, RNF139,
RNF144A, RNF157, RNF32, RPL37A, RPL37AP8, RUMY1, RUMY2, RUMY3, RUMY4, RUSF1, SAP30L, SAT1, SCMH1, SCOC, SDK2, SEMA6A, SESN3, SHC3, SIPA1L1, SIRT5, SLC12A2, SLC20A2, SLC22A23, SLC24A5, SLC25A24,
SLC28A2, SLC30A4, SLC35E2A, SLC35E2B, SLC3A2, SLC5A2, SLC9A3, SLC9A7, SMCHD1, SNED1, SNRK, SORD, SPATA9, SPDYE4, SPINT1, SPOPL, SRSF1, SRSF2, ST3GAL1, STAG3, STEAP1, STEAP1B, STX3, STXBP5, SUN2,
SVIL, TAP1, TBC1D22A, TBC1D2B, TCP11L1, TGFA, THY1, TICAM2, TIMM8B, TIPARP, TM4SF19, TMCO6, TMED7, TMED7-TICAM2, TMPRSS4, TPT1, TPT1P8, TRAF3IP2, TRIM39, TRIM50, TRIM52, TRNAU1AP, TSN, TSNAX, TTC39C,
UBTF, UFC1, USP17L1, USP17L10, USP17L11, USP17L12, USP17L13, USP17L15, USP17L17, USP17L18, USP17L19, USP17L2, USP17L20, USP17L21, USP17L22, USP17L24, USP17L25, USP17L26, USP17L27, USP17L28, USP17L29, USP17L3, USP17L30, USP17L4, USP17L5,
USP17L6P, USP17L7, USP17L8, USP7, UXT, VPS13B, VWA5B1, WAPL, WARS1, WARS2, WDR11, WDR77, WDR81, ZBTB37, ZBTB46, ZEB2, ZFP91, ZIC4, ZMIZ1, ZMIZ2, ZNF107, ZNF143, ZNF18, ZNF205, ZNF208,
ZNF341, ZNF407, ZNF516, ZNF598, ZNF710, ZNF729, ZNF91, ZNF99, ZNFX1

Set: PMC6402526-aging-11-101823-s002.xlsx-up Y Vs O-Unnamed 17
Study: PMC6402526
